Plag1 (pleiomorphic adenoma gene 1)
Mus musculus, RegNetwork

Targets (1):
- Igf2 (insulin-like growth factor 2)
